Compound: WAY-633595
Species: Homo sapiens
Database: Probes & Drugs

Targets (12):
- ALDH1A1 (aldehyde dehydrogenase 1 family member A1): biochemical pActivity 4.45
- FBXO3 (F-box protein 3): biochemical pActivity 4.57
- HTT (huntingtin): biochemical pActivity 5.45
- KDM4E (lysine demethylase 4E): biochemical pActivity 4.4
- KMT2A (lysine methyltransferase 2A): biochemical pActivity 4.4
- LMNA (lamin A/C): biochemical pActivity 4.55
- MAPT (microtubule associated protein tau): biochemical pActivity 4.7
- MEN1 (menin 1): biochemical pActivity 4.4
- POLB (DNA polymerase beta): biochemical pActivity 4.55
- RORC (RAR related orphan receptor C): biochemical pActivity 5.15
- SKA: biochemical pActivity 4.76
- TGR: biochemical pActivity 4.5
